GO term: transcription export complex
Species: Homo sapiens
Database: Gene Ontology annotations
Description: The transcription export (TREX) complex couples transcription elongation by RNA polymerase II to mRNA export. The complex associates with the polymerase and travels with it along the length of the transcribed gene. TREX is composed of the THO transcription elongation complex as well as other proteins that couple THO to mRNA export proteins. The TREX complex is known to be found in a wide range of eukaryotes, including S. cerevisiae and metazoans.
Identifier: GO:0000346
Synonyms: TREX complex
Parent terms: is a nuclear protein-containing complex
Child terms with annotated genes: THO complex part of transcription export complex (6)
Aspect: cellular component
Evidence codes: IBA biological aspect of ancestor; IDA direct assay; NAS non-traceable author statement

Genes annotated directly (18):
- THOC2 (THO complex subunit 2): part of, IDA PMID:15833825; IDA PMID:15998806; NAS PMID:33191911
- ZC3H11A (zinc finger CCCH-type containing 11A): colocalizes with, IDA PMID:22928037 | part of, NAS PMID:33191911
- POLDIP3 (DNA polymerase delta interacting protein 3): part of, NAS PMID:33191911
- ALYREF (Aly/REF export factor): part of, IDA PMID:15833825; IDA PMID:15998806; NAS PMID:33191911
- FYTTD1 (forty-two-three domain containing 1): part of, NAS PMID:33191911
- DDX39A (DExD-box helicase 39A): part of, NAS PMID:33191911
- THOC5 (THO complex subunit 5): part of, IDA PMID:15833825; IDA PMID:15998806; NAS PMID:33191911
- DDX39B (DExD-box helicase 39B): part of, IDA PMID:15833825; IDA PMID:15998806; NAS PMID:33191911
- LUZP4 (leucine zipper protein 4): part of, NAS PMID:33191911
- NCBP3 (nuclear cap binding subunit 3): part of, NAS PMID:33191911
- THOC6 (THO complex subunit 6): part of, IDA PMID:15833825; IDA PMID:15998806; NAS PMID:33191911; IBA
- CHTOP (chromatin target of PRMT1): part of, IDA PMID:23299939; NAS PMID:33191911
- THOC3 (THO complex subunit 3): part of, IDA PMID:15833825; IDA PMID:15998806; NAS PMID:33191911
- NXF1 (nuclear RNA export factor 1): colocalizes with, IDA PMID:23299939
- THOC1 (THO complex subunit 1): part of, IDA PMID:15833825; IDA PMID:15998806; NAS PMID:33191911
- SARNP (SAP domain containing ribonucleoprotein): part of, IDA PMID:20844015; NAS PMID:33191911
- THOC7 (THO complex subunit 7): part of, IDA PMID:15833825; IDA PMID:15998806; NAS PMID:33191911
- ERH (ERH mRNA splicing and mitosis factor): part of, NAS PMID:33191911
